microRNA set: chr17 9982132 10001107
Species: Gallus gallus
Database: miEAA, miRBase Cluster precursor

microRNAs (3):
gga-mir-181a-2, gga-mir-181b-2, gga-mir-6712
